Organism: Xenopus laevis
Source: Gene Ontology annotations
Aspect: molecular function
Evidence codes: ISS sequence or structural similarity

Genes annotated directly (1):
- mocs3.L (molybdenum cofactor synthesis 3 L homeolog): enables, ISS

GO term: URM1 activating enzyme activity
Catalysis of the activation of the small ubiquitin-related modifier URM1, through the formation of an ATP-dependent high-energy thiolester bond.
Identifier: GO:0042292
Parent terms: is a ubiquitin-like modifier activating enzyme activity
